2-iminobutanoate/2-iminopropanoate deaminase activity
Sus scrofa, Gene Ontology annotations

Catalyzes the hydrolytic deamination of imine intermediates formed by several types of pyridoxal-5'-phosphate-dependent dehydratases, such as EC 4.3.1.19 and EC 4.3.1.17.

Identifier: GO:0120241
Parent terms: is a deaminase activity
Aspect: molecular function
Evidence codes: IEA electronic annotation

Genes annotated directly (1):
- RIDA (reactive intermediate imine deaminase A homolog): enables, IEA
